# guanidinobutyrase activity

Organism: Bos taurus
Source: Gene Ontology annotations
Aspect: molecular function
Evidence codes: IEA electronic annotation

Catalysis of the reaction: 4-guanidinobutanoate + H2O = 4-aminobutanoate + urea.

Genes annotated directly (1):
- AGMAT (agmatinase (putative)): enables, IEA

Identifier: GO:0047971
Parent terms: is a hydrolase activity, acting on carbon-nitrogen (but not peptide) bonds, in linear amidines
